Organism: Homo sapiens
Source: miEAA, GO Annotations indirect mature

microRNAs (126):
hsa-miR-196a-3p, hsa-miR-4768-3p, hsa-miR-940, hsa-miR-6128, hsa-miR-4522, hsa-miR-1228-5p, hsa-miR-3187-5p, hsa-miR-485-5p, hsa-miR-767-5p, hsa-miR-766-3p, hsa-miR-454-3p, hsa-miR-3689b-3p, hsa-miR-183-5p, hsa-miR-654-5p, hsa-miR-4430, hsa-miR-130a-3p, hsa-miR-26b-5p, hsa-miR-3934-5p, hsa-miR-6086, hsa-miR-6779-5p, hsa-miR-6808-5p, hsa-miR-4722-5p, hsa-miR-6510-3p, hsa-miR-6884-5p, hsa-miR-665,
hsa-miR-541-3p, hsa-miR-5189-5p, hsa-miR-6499-3p, hsa-miR-106a-3p, hsa-miR-6893-5p, hsa-miR-203b-3p, hsa-miR-378a-5p, hsa-miR-125a-3p, hsa-miR-455-3p, hsa-miR-301a-3p, hsa-miR-6134, hsa-miR-6506-3p, hsa-miR-15b-5p, hsa-miR-558, hsa-miR-6516-5p, hsa-miR-4683, hsa-miR-218-5p, hsa-miR-1248, hsa-miR-6821-3p, hsa-miR-4649-3p, hsa-miR-6799-5p, hsa-miR-1910-3p, hsa-miR-504-3p, hsa-miR-301b-3p, hsa-miR-6785-5p,
hsa-let-7e-5p, hsa-miR-7703, hsa-miR-764, hsa-miR-7160-5p, hsa-miR-122-5p, hsa-miR-3652, hsa-miR-4635, hsa-miR-3940-3p, hsa-miR-1233-3p, hsa-miR-1225-3p, hsa-miR-3120-5p, hsa-miR-7162-3p, hsa-miR-4295, hsa-miR-3612, hsa-miR-130b-3p, hsa-miR-3192-5p, hsa-miR-3929, hsa-miR-149-3p, hsa-miR-346, hsa-miR-7158-3p, hsa-miR-3135b, hsa-miR-3160-3p, hsa-miR-4728-5p, hsa-miR-572, hsa-miR-1247-3p,
hsa-miR-3689c, hsa-miR-661, hsa-miR-7106-5p, hsa-miR-1827, hsa-miR-6511a-5p, hsa-miR-4433a-3p, hsa-miR-1285-3p, hsa-miR-3664-5p, hsa-miR-2467-3p, hsa-miR-5197-5p, hsa-miR-508-5p, hsa-miR-6512-3p, hsa-miR-5692a, hsa-miR-377-5p, hsa-miR-1273h-5p, hsa-miR-6720-5p, hsa-miR-23a-3p, hsa-miR-4257, hsa-miR-30b-3p, hsa-miR-6746-5p, hsa-miR-939-3p, hsa-miR-6780a-5p, hsa-miR-3666, hsa-miR-155-5p, hsa-miR-5088-3p,
hsa-miR-650, hsa-miR-3689a-3p, hsa-miR-612, hsa-miR-7854-3p, hsa-miR-4793-3p, hsa-miR-542-3p, hsa-miR-490-3p, hsa-miR-6860, hsa-miR-92a-3p, hsa-miR-6883-5p, hsa-miR-129-5p, hsa-miR-6888-5p, hsa-miR-139-3p, hsa-miR-6888-3p, hsa-miR-6742-3p, hsa-miR-124-3p, hsa-miR-4487, hsa-miR-6790-3p, hsa-miR-7851-3p, hsa-miR-96-5p, hsa-miR-4478, hsa-miR-4252, hsa-miR-4680-5p, hsa-miR-6776-5p, hsa-miR-6849-3p,
hsa-miR-593-5p

microRNA set: negative regulation of telomere maintenance via semi-conservative replication (GO:0032214)
